# abnormal elasticity of skin

Organism: Homo sapiens
Source: Harmonizome dataset HPO Gene-Disease Associations
Set type: phenotype
Association: gene-phenotype associations by mapping disease genes to disease phenotypes
Measurement: association by data aggregation

Any abnormal increase or reduction in skin elasticity. (Human Phenotype Ontology, HP_0010647)

Genes (113):
RIN2, GNPTAB, FGFR2, WDR19, SLC6A8, ATP7A, CD96, COL1A1, CYP4F22, CUL4B, FGF10, ALDH18A1, HRAS, OSMR, PEX1, NSD1, ALOX12B, NBAS, SLC26A2, FGFR3, RPS6KA3, POLD1, TRPS1, HDAC8, RFC2,
NIPAL4, PTPN11, VPS33B, MEGF8, RAF1, SRD5A3, TNXB, TGFBR2, ABCA12, B3GALT6, CLIP2, WRN, FBN1, PSAT1, PYCR1, AIP, EFEMP2, FBLN5, PTDSS1, PLOD1, MRPS16, FIG4, PITX2, MTAP, VIPAS39,
ZNF469, NPR2, NAA10, RIT1, BRAF, COL3A1, PAX2, PHGDH, ZMPSTE24, LBR, MAP2K2, KIF22, ADAMTSL2, CHST14, GTF2IRD1, EDA, NFIX, NTRK1, B3GAT3, TGM1, FKBP14, LMNA, MAP2K1, COL5A2, GNAS,
GGCX, MGP, GTF2I, IFT43, ATP6V0A2, PAH, ELN, MRPS22, HPGD, PRKAR1A, SH3BP2, FGF20, SKI, BAZ1B, COL5A1, SLC39A13, ANTXR1, KRAS, FOXC1, EXT1, COL1A2, LTBP4, GSN, TBL2, EZH2,
ABCC6, LIMK1, GORAB, SLC2A10, PDE8B, PDE11A, SLC7A7, FGD1, AKT3, SMAD3, ADAMTS2, TGFBR1, LIPN

Link: http://compbio.charite.de/hpoweb/showterm?id=HP:0010647
